# histone H3K9 methyltransferase activity

Organism: Danio rerio
Source: Gene Ontology annotations
Aspect: molecular function
Evidence codes: IBA biological aspect of ancestor; IEA electronic annotation; IMP mutant phenotype

Catalysis of the reaction: S-adenosyl-L-methionine + histone H3 L-lysine (position 9) = S-adenosyl-L-homocysteine + histone H3 N6-methyl-L-lysine (position 9). This reaction is the addition of up to three methyl groups to the lysine residue at position 9 of the histone H3 protein.

Genes annotated directly (7):
- setdb2 (SET domain bifurcated histone lysine methyltransferase 2): enables, IMP PMID:20133783; IBA; IEA
- prdm16 (PR domain containing 16): enables, IEA
- setdb1a (SET domain bifurcated histone lysine methyltransferase 1a): enables, IBA; IEA
- suv39h1a (SUV39H1 histone lysine methyltransferase a): enables, IMP PMID:16980612; IEA; IBA
- ehmt1b (euchromatic histone lysine methyltransferase 1b): enables, IBA
- setdb1b (SET domain bifurcated histone lysine methyltransferase 1b): enables, IBA; IEA
- suv39h1b (SUV39H1 histone lysine methyltransferase b): enables, IEA; IBA

Further genes annotated to more specific terms (1):
- prdm9 (PR domain containing 9)

Identifier: GO:0046974
Synonyms: histone H3K9 methylase activity; histone lysine N-methyltransferase activity (H3-K9 specific); histone methylase activity (H3-K9 specific); histone methyltransferase activity (H3-K9 specific); histone-H3K9 methyltransferase activity
Parent terms: is a protein-lysine N-methyltransferase activity; is a histone H3 methyltransferase activity
Child terms with annotated genes: histone H3K9 dimethyltransferase activity (2); histone H3K9me2 methyltransferase activity (4); histone H3K9 monomethyltransferase activity (2); histone H3K9 trimethyltransferase activity (1)
